# daf-16 (Forkhead box protein O) (part 3 of 6)

Organism: Caenorhabditis elegans
Source: TF2DNA, genes with a predicted binding site upstream

Predicted targets, continued:
C41G7.15, otub-2, set-31, R08H2.10, Y54G9A.5, sup-12, F16G10.14, acly-2, F36D1.15, tost-1, ifa-4, Y6B3B.3, F01D5.2, sin-3, acs-21, C33D9.6, nprl-2, B0507.8, golg-5, C06H5.13, tph-1, gar-2, bkip-1, C10A4.4, far-3,
R11G1.1, rgef-1, abu-5, gnrr-2, C30B5.2, ndus-8, Y39B6A.37, R31.2, F28A10.1, irld-56, F42E8.1, algn-2, faxc-1, dct-14, H11E01.2, srh-185, Y79H2A.2, sav-1, Y70C5A.4, fbxa-224, cal-7, C18H9.6, eak-3, F47B3.7, sam-10,
sri-9, acs-1, R05D3.6, taf-5, Y51H7C.7, kin-19, Y53F4B.11, hrg-11.4, hmg-3, clec-215, mboa-5, K03H4.2, ubc-8, T28A11.19, C54E10.1, tofu-5, Y39G8B.2, ZK632.4, K09C6.7, nhr-9, pod-1, ttll-9, lec-5, lcmt-1, rha-1,
spex-2, sod-3, C43C3.4, spig-5, F27C1.11, sri-7, nep-9, moc-2, C09D4.2, F41D3.9, clec-22, F49C12.11, ZK1240.11, bath-45, npp-22, F59A2.5, C28D4.4, R01H2.1, srh-75, clec-15, str-44, srg-57, Y54G11A.7, rbx-1, F31A3.5,
F35C8.5, F36D1.14, F47B3.1, K09H9.7, nbet-1, glo-4, Y38C1AA.6, hecw-1, srh-125, tmed-1, nhr-94, pqn-21, syd-9, pcbd-1, ints-7, R11.3, twk-25, irld-66, H35N09.1, bath-41, kdin-1, bpnt-1, srw-97, csn-5, B0410.1,
nars-2, tgt-2, T20F5.6, ubxn-3, F02D8.1, F14D2.19, F53A3.1, R11A8.1, R155.4, C04H5.1, K02F3.2, oac-55, msp-74, tasp-1, T25G12.11, F32D8.11, Y57G11C.30, coq-1, W04G3.12, T05A8.1, C26E6.1, Y46E12A.3, sre-5, serp-1.1, srx-84,
F41E6.15, math-24, R04A9.6, C34C6.2, F19H6.5, daf-18, sra-4, F40E10.5, Y38C1AB.3, dnbp-1, sdz-30, F49C5.3, F38B6.8, K06H6.1, T04A6.3, scav-2, F17C11.11, srd-38, nhr-161, srj-37, lfe-2, fut-6, dhhc-9, ZK285.2, Y51A2B.9,
tat-2, Y49F6A.5, R03G8.1, Y66D12A.7, aak-2, bgnt-1.1, Y2H9A.6, Y73B3A.16, F44E2.10, C55A6.4, ZC581.10, nhr-254, M153.3, clc-6, hal-3, kbp-3, Y71H2AM.6, srlf-33, npp-13, chil-5, ifta-1, ceh-18, F14E5.8, F37C12.21, C11H1.9,
F53E4.2, pkg-2, atx-3, srg-42, Y39B6A.18, T20F5.7, his-10, sri-36, delm-2, Y82E9BR.10, T03F6.3, dpf-1, his-55, idpp-16, mrpl-19, snt-3, hlh-12, Y39A1A.21, srbc-64, rps-8, F09B12.7, snpc-3.4, C10A4.9, Y9C9A.13, B0334.20,
C27H6.8, F20D6.6, R13A1.3, odr-8, F44F4.15, T14G8.2, F21C10.9, C41H7.9, ceh-13, mbtr-1, Y34D9A.8, ndg-4, F35C11.2, dmsr-1, col-165, R07B7.2, ces-1, chpf-1, lev-9, aqp-12, ZK666.12, cnc-3, T04A6.1, F13H8.11, slx-1,
C36E8.4, B0462.5, nhx-9, F36H5.8, R03G5.6, Y39F10C.3, jmjd-3.3, ZK697.14, E01G4.3, T16G1.18, aqp-8, C45G9.12, F54H5.5, C16A11.5, F44D12.16, dolk-1, ZC190.8, twk-24, F02E9.7, K10H10.12, C28D4.5, T01D1.7, Y71G12B.3, C06G4.4, kdp-1,
F59E11.5, F02H6.6, Y75B8A.32, nlp-79, T12G3.4, R01H2.2, srg-21, sra-37, cln-3.3, madd-4, srh-222, nol-9, srh-128, srw-54, pbs-1, set-25, baz-2, F31F7.1, fbxb-18, T12A7.7, srt-53, ocam-1, eng-1, rpl-9, gly-15,
unc-76, ugt-48, Y105C5A.508, flp-5, bpl-1, col-94, znf-622, rps-18, xpb-1, clec-134, T15B7.10, srlf-3, sre-24, btb-8, Y62F5A.12, gna-2, reps-1, Y97E10AR.3, T28D9.12, T09F3.5, F49E11.7, pup-2, T05C12.9, nhr-38, srh-247,
Y69F12A.1, ZC15.3, srh-279, T28A11.13, T14B4.3, clc-20, C05E11.7, catp-5, mbl-1, dmsr-10, col-80, hdl-2, srlf-32, fbxa-223, Y71F9AL.12, ugt-21, R06F6.12, F34H10.1, W05B2.7, hmg-4, cpi-1, ZK688.12, ZC15.10, F33C8.4, ZC449.2,
Y105C5B.11, F09E5.7, pept-3, nhr-61, ZK262.2, B0336.12, aagr-1, mct-1, W08F4.10, srw-34, ncam-1, F38B2.2, F41H10.4, jmjd-2, oac-32, Y34B4A.2, mrps-7, Y57G11C.23, cyp-35B1, spg-20, C54E10.7, nlp-69, pals-8, rpl-23A.1, icd-1,
R160.5, mihp-1, fpn-1.1, T02B11.8, maf-1, ttr-58, T26H5.8, sec-22, pals-40, csr-1, M04C3.1, cct-5, F54C9.3, osta-2, C30G7.5, srpa-68, C13A2.12, apn-1, elo-5, srx-115, sru-21, F20B6.4, rab-11.1, nhr-28, srh-240,
cat-2, F55A11.6, ptr-10, srr-8, F11A5.17, pqn-25, nmur-3, fat-1, B0238.15, ZK1236.5, pqn-26, Y74C10AL.2, C56C10.11, poml-4, rrf-2, dsh-1, ell-1, mev-1, let-716, rabr-1, srr-9, dhhc-1, Y52B11A.4, F55A4.7, kin-26,
C16C8.17, acbp-7, srx-12, Y43C5A.2, ntfc-1, ver-2, srd-39, ZK402.2, nnt-1, tsp-14, C04B4.2, rpb-10, C35A11.4, R09E10.5, dpff-1, W10G11.1, unc-55, puf-12, fbxa-15, srh-116, F55E10.4, vit-2, str-221, F58G1.8, mks-2,
C06C3.7, Y57A10A.14, D1054.8, abts-2, F46A9.2, Y116A8A.4, math-17, C30E1.6, tub-1, F43E12.1, his-73, daf-6, irld-20, F19C7.2, nspd-10, tba-6, brp-1, F49H6.8, H01G02.1, skpo-2, mth-1, Y57G11C.41, Y106G6D.4, F52F12.8, ptr-22,
nol-56, fkh-5, H01G02.4, lgc-16, hlh-10, fndc-1, H01G02.3, hot-4, srw-132, Y73F8A.22, K12H6.4, hil-1, abi-1, tiam-1, nol-6, srt-19, Y110A2AL.2, F09E5.8, rab-28, 21ur-10032, col-147, F12A10.9, M04C3.2, Y71F9AL.6, acl-9,
pbs-4, srbc-29, F28B3.6, T04F3.5, flp-3, B0432.8, Y37F4.1, ints-5, pals-11, drp-1, C14A4.7, Y52B11A.20, cyp-33E1, unc-103, fbxb-67, mltn-7, C48B4.9, tbx-11, C24H12.12, clc-27, Y38E10A.2, srx-137, F59B2.3, inx-5, cnc-10,
Y119C1B.10, F55A12.6, C36C5.14, col-92, fbxb-58, rga-1, sna-3, ptb-1, dhp-2, C17E7.13, D2030.7, let-413, dmsr-4, T10D4.15, asb-1, T02H6.3, C50A2.3, F49H6.12, B0025.5, uad-2, T06C12.9, sulp-2, Y40H7A.4, dnj-16, mrps-31,
aph-1, srh-211, str-83, Y59E9AR.10, Y17D7B.4, pigo-1, srbc-26, acs-3, his-66, C47A10.12, F22B5.4, set-22, C08F8.15, shpk-1, agef-1, lap-2, nssp-56, praf-3, acd-3, msp-45, F38B6.2, cylc-2, T26C12.3, atg-16.1, rrp-1,
nhr-102, dgk-1, sri-14, Y59A8B.25, clec-53, F46C5.2, Y23H5A.2, flap-1, tag-342, T10G3.8, srsx-13, Y73B6A.1, ZK1053.1, Y113G7A.13, clec-222, cnnm-2, Y51B9A.9, cth-2, acdh-1, npl-4.1, R186.3, T08B6.1, C17E4.20, C44E12.1, srz-42,
C08E8.3, C02F12.9, lem-3, cyb-3, F28C6.10, Y59E9AR.9, arrd-7, F10A3.12, nuaf-7, cdc-25.4, F25E5.16, cal-2, R119.5, F35A5.1, nas-33, C28A5.2, C14C6.3, rpl-14, twk-16, ZC581.7, sre-52, lys-4, vha-6, gtnt-24, clec-188,
H03G16.5, chd-3, T23D5.3, srz-11, Y37E11B.6, math-19, srg-13, ZC239.22, cup-4, glc-3, gldi-2, lec-10, F21F3.6, T09B4.8, F53B6.4, irld-21, ptr-13, R05H11.1, rsr-1, nhr-264, Y105C5A.1269, F12E12.6, pqn-70, dhhc-4, mbug-1,
T10H9.8, smc-3, gst-18, srh-166, ttr-49, srd-32, clec-191, T04C9.1, T27A1.2, srw-137, ZK1127.13, fkh-8, ZK721.4, shc-3, col-78, rcor-1, fbxa-73, nspb-7, prde-1, T01G1.2, nspg-7.1, spe-47, unc-129, oac-22, srw-111,
F42C5.4, Y59E9AL.36, srbc-58, ins-35, aipr-1, cbp-2, W05H12.4, T01B4.3, F28G4.3, F02D10.6, T22F7.4, srsx-6, H03G16.1, Y66D12A.6, syp-2, clec-88, gst-6, ssp-19, scly-1, inx-1, Y105E8B.11, pdf-1, dop-2, F44E2.9, Y75D11A.2,
acl-7, srt-72, tebp-1, F13D11.4, vpr-1, zipt-13, Y43F8B.9, svh-11, atm-1, clh-6, Y70C5B.2, F13H6.4, Y51H4A.6, fbxa-69, W04G5.3, Y9C9A.8, fars-3, Y17G7B.8, Y57G7A.1, ZC21.8, srj-54, srbc-81, fbxa-52, srh-181, fbxb-8,
ZK524.4, Y113G7A.22, fbxa-38, srz-10, Y37E11B.5, D1007.4, Y38H6C.23, F55F3.4, K06A5.3, Y52B11A.3, F39F10.5, ptp-5.1, Y65B4BL.4, lbp-5, pgl-1, pkc-2, odr-7, F14D2.14, F02C12.3, srbc-42, scl-9, slc-36.3, spcs-3, rhi-1, W02G9.10,
ikke-1, srxa-15, C06A6.2, M03B6.5, hpo-6, Y47A7.2, srb-12, F59A7.11, col-182, aka-1, R05D7.1, nlp-3, cest-6, C26B9.2, uvs-1, F46F5.13, itsn-1, his-18, nhr-56, gly-21, nssp-82, F54F12.2, cct-4, str-94, phat-5,
F38E1.11, tars-1, F14D7.14, mec-17, T20D3.6, scyl-1, C02B4.3, F01E11.17, tbck-1, B0001.7, T04B2.7, T19D12.3, mig-22, btb-13, T26H8.5, dlat-1, fbxa-41, col-144, henn-1, F08F1.3, such-1, srg-39, C18A11.6, K09D9.11, puf-7,
vav-1, mgl-2, col-129, glr-4, F54F7.2, F53H4.2, F56H6.7, sre-45, srf-3, Y71G12B.27, F28A10.9, T10G3.4, F28A10.4, C05C10.8, clec-178, C15H11.10, kin-18, sas-6, M195.2, srp-2, his-54, cyy-1, ttc-7, sdhd-1, F20D6.10,
Y62H9A.1, Y42A5A.3, srx-24, oac-45, mksr-1, T04F8.8, sue-1, gtf-2F1, nep-16, dhs-30, C01G5.5, lgc-12, srx-64, F22B8.3, rgs-2, fbxa-192, F53A2.11, F13E9.5, sri-53, oac-39, gcp-2.1, C17B7.8, ZK643.6, Y48G1A.1, C35C5.8,
col-68, str-231, wdr-62, cth-1, K08C9.10, Y73B6BL.45, gut-2, fbxb-38, sre-27, rbm-17, ZK783.5, Y32G9A.13, mrps-28, pipp-4P, T01D1.3, Y37D8A.5, sor-3, F57B1.9, idpp-14, rbg-2, epg-5, mcm-2, nhr-232, gmap-3, bgal-1,
Y69H2.10, clec-159, C04B4.5, tba-9, EEED8.12, C54G10.1, kcnl-1, srh-142, K09C4.10, srx-112, W10G11.3, spp-14, K08D8.6, C23H3.2, F27E5.5, Y49G5A.1, phat-7, Y53H1C.3, C55C3.6, T05C1.5, noa-1, mrpl-39, flp-22, sma-10, pqn-41,
hbs-1, ZK470.6, C46A5.4, F10A3.17, ced-4, B0563.9, T21C12.4, cdk-5, H01M10.2, tomm-40, C33F10.12, K01A12.2, D1086.19, Y106G6H.6, nhr-290, puf-5, mdt-8, C46C11.3, K09F6.3, K07A12.5, K11D12.11, mdt-21, cnc-4, F40G12.10, frpr-1,
F37B4.10, mct-3, sdz-14, nemp-1, exos-4.1, pals-6, larp-1, xbx-4, folt-1, F31A9.2, Y54F10AL.1, his-63, C42D4.13, Y55D5A.1, D2005.7, gla-3, K08F11.1, R10E11.9, srz-14, dnsn-1, F36H9.7, nsph-4.1, sre-15, hasp-1, srbc-78,
sre-41, C33E10.10, haf-3, cdc-42, cyp-14A1, ife-3, srtx-1, cup-2, C16C8.4, cyk-1, Y59E9AL.4, ZK930.6, lgc-48, tag-65, lido-3, C17H12.2, wht-8, Y32G9B.1, F54H12.5, msp-53, Y67A10A.15, tcc-1, hsd-2, W09G3.7, ZK1307.7,
idpp-4, str-151, F55H2.7, nuo-1, B0244.15, srz-79, C18H7.1, bgnt-1.6, srg-34, C50E3.11, ugt-20, T05E7.4, mrpl-13, clec-232, prx-12, hda-6, npr-17, AH6.17, skpt-1, K11E8.7, K04C1.5, T21E8.4, T05D4.5, vha-9, F16G10.5,
Y65B4BL.3, F35H10.5, str-16, irld-22, cec-7, R03H10.4, Y66C5A.2, F35B12.10, F47B3.3, kcc-1, elac-2, clec-213, pals-2, mdt-15, srsx-30, srw-65, C30E1.4, Y49E10.30, F23C8.3, cyn-17, F36A2.10, ZK632.10, T14G8.4, glb-23, F53G2.1,
Y45F3A.9, msp-49, H14E04.3, ZK688.10, sup-35, F40F12.3, otub-4, lipl-8, F31D5.7, drsh-1, ule-2, K02F3.12, vha-19, C32E8.9, F39G3.3, D1005.4, Y49A3A.4, R10H10.7, F54H12.2, pals-4, srb-13, K10G9.2, lab-2, pes-1, srt-5,
F21C10.10, nob-1, scrm-4, sgca-1, rpn-13, R09E10.13, F42G2.7, C08B6.10, B0285.3, ubc-20, F22B7.9, ZK180.5, nhr-288, Y54F10AM.6, nhr-122, acr-25, col-53, C24A3.9, M03C11.6, F19C7.6, nsph-4.3, T07D10.3, ttll-11, patr-1, elt-7,
F56H6.2, srbc-20, C43E11.12, dnj-2, tba-5, col-133, C46F11.5, Y71G12B.35, D1081.12, cyp-13A7, clc-11, Y54G2A.50, Y50D7A.13, his-1, paf-2, oac-36, ZK353.2, cyp-36A1, smim-14, pugs-11, C11H1.5, sod-2, Y71A12B.2, T06C12.12, Y5H2A.4,
npr-28, ttm-1, dmsr-15, Y50D4B.2, C10C6.3, H09G03.1, lov-1, W07G4.2, E04F6.10, mtig-1, nas-10, rplp-1, C06E7.4, F07G11.2, C17B7.9, F19C6.3, T19H5.4, gei-4, set-29, R05D3.5, bath-9, fipr-24, csc-1, Y12A6A.1, C49A9.4,
T09D3.9, rheb-1, hrpa-1, clec-193, T25D10.1, orc-5, C05E4.15, F55G11.7, npr-15, tag-124, F31F4.17, Y60A9.3, Y60A9A.1, skn-1, fipr-11, arg-1, srbc-65, ulp-1, C04E7.5, F54B3.4, tmem-132, F55A11.4, H40L08.3, C55C3.7, srh-293,
srbc-12, H25K10.4, med-2, srw-36, lin-32, F54D12.7, R02F11.9, C25G4.7, cox-10, phat-4, ran-4, pas-2, D1007.15, Y39B6A.41, Y38H8A.2, pals-20, F08G2.8, srbc-31, C29F7.2, K02E10.7, irld-27, T28A11.5, F35D2.3, C35A5.3, Y54G11A.17,
srh-288, srz-1, C07C7.1, rpl-32, ugt-63, Y44E3A.1, frpr-5, Y37A1A.2, C26B2.5, F13H10.3, clec-209, Y77E11A.7, K03B4.8, C44E4.5, F32H2.11, ZK354.2, R106.5, Y37F4.2, ttr-15, F45E1.1, ZK1240.2, trmt-10A, prx-6, mksr-2, R04E5.8,
C35B1.9, Y81G3A.1, fipr-23, glr-8, Y39G10AR.32, F07E5.12, F13C5.1, Y32B12A.4, srx-6, F35C5.1, Y57E12B.1, cdk-11.1, C44C1.6, gba-3, wago-10, B0391.3, metl-2, F32A5.4, Y41E3.8, R05D3.12, spig-9, hxk-2, EGAP2.2, vpat-1, D2023.1,
popl-4, prdx-6, F46H5.4, Y94H6A.12, T16H12.9, yju-2, srh-73, nspb-9, R11F4.1, cest-24, C08E8.11, nhr-220, H31G24.3, plp-2, klf-3, glb-27, stg-1, F25H5.8, fbf-2, deps-1, F17C8.6, twk-20, nhr-20, pdr-1, syx-3,
F49F1.7, ador-1, Y54E5A.2, F29C4.4, fbxa-47, gid-8, hlh-4, npr-32, ham-1, skih-2, K11H12.4, M28.10, F46F2.5, T25G12.6, Y38H6C.15, eipr-1, C46E10.3, ZK809.8, srx-63, C08H9.18, M04F3.2, ZK563.2, cal-4, F11C7.7, orc-4,
Y43F8B.24, F23D12.11, pqn-24, nhr-194, srt-4, C09E8.4, srbc-23, C10E2.2, Y46G5A.18, C53B4.3, F11C3.1, nhr-222, C11G10.1, srbc-50, pph-1, C03H5.6, acr-3, F53C3.4, F56C11.3, utp-20, rab-14, C06E4.2, fkh-3, zhp-4, C45G9.6,
clh-2, C50C3.19, C38D4.7, M57.2, gldr-2, T09B9.3, Y55B1AR.3, C54G4.3, depd-5, par-4, str-224, ceh-9, tag-314, C13C4.6, syp-4, C01G8.1, Y48A6C.8, tre-1, col-105, F28A10.7, gtnt-33, his-16, eakr-3, plc-2, C07A9.13,
maph-9, nhx-3, rme-1, fbxb-112, srbc-38, clec-265, oac-14, btb-20, F11F1.1, C31H2.14, F25E2.3, gldi-1, dars-1, arrd-17, tnt-2, cul-4, Y116A8C.3, C31E10.1, K09E2.2, W01B6.5, nlp-101, ppk-1, srv-2, end-3, col-146,
F49F1.8, F40H6.2, irld-51, F07H5.13, decr-1.3, R09E12.9, C42C1.8, math-14, clec-186, Y46D2A.3, nxnr-1, rpl-3, C05B5.5, C09D4.6, eps-8, mig-18, C41G6.12, C02G6.1, hcp-6, F44E7.5, ttr-51, rrf-1, R06C7.6, mmaa-1, hdl-1,
T08G3.11, nssp-15, M02H5.8, Y106G6H.16, dyf-13, str-199, Y47D3A.20, eif-2D, F36F2.7, psme-3, pqn-73, F14F9.3, str-113, W09C2.9, K01A2.10, srw-98, C45B11.8, sig-7, nspb-5, tbc-2, B0294.1, T05C12.1, C26C6.8, atln-1, Y55F3BR.2,
rpl-13A, wrt-2, F07E5.5, ubxn-6, pck-1, Y95D11A.3, latd-1, R07E3.4, C14E2.4, C08B11.9, F57B9.1, Y75B8A.39, C04G6.11, sax-1, K09C6.10, bath-39, fbxa-160, nhr-208, ZK218.4, T07F10.5, sdn-1, fbxb-13, Y71G12B.7, nhr-282, C25H3.7,
Y40B10A.5, col-183, seip-1, fbxb-97, polh-1, nrde-3, W07G4.7, ctns-1, T01G5.6, H06H21.11, pzf-1, Y13C8A.4, dsl-4, T19H12.3, Y71A12B.10, F36H12.14, str-240, T26C11.8, ZK945.4, F38B2.3, T22B7.8, fipr-1, ogr-2, scc-3, idhb-1,
C05C10.2, C17D12.3, gtap-1, Y42H9AR.5, ani-3, col-148, C26C6.10, trpl-3, srh-133, C04F5.8, B0250.8, C05D10.4, Y50D4A.3, R07C12.4, col-118, T01C3.3, fbxa-170, gtnt-11, C09B8.4, gba-4, lec-2, decr-1.1, C50B6.1, vit-6, sld-5,
ugt-57, lec-9, F22H10.1, puf-4, F58B6.1, srx-45, pals-5, skr-17, srt-37, F59B1.6, asic-2, K10D11.5, T22B7.4, W02D9.2, hint-3, R05D7.2, cyn-8, pqn-90, W04G5.16, F58E6.13, T28B4.2, srh-136, C02B10.4, srbc-15, Y71G12B.32,
usp-33, lon-3, comt-2, cash-1, sec-11, Y57G11C.5, trx-2, Y75D11A.1, Y105C5B.1413, ZK287.9, srgp-1, Y47G6A.18, F08D12.7, let-4, F36A2.3, drn-1, ZC262.2, F10E7.1, Y53C12A.10, Y18H1A.9, C08F8.9, F21A3.3, H25P06.5, B0393.5, T19C4.1,
clec-92, slc-25A37, nhr-201, T02G5.3, T05H4.15, str-31, pir-1, srw-60, sri-73, sel-9, F49F1.12, srh-67, Y4C6A.3, ifo-1, C40H1.2, T23C6.4, Y44A6D.3, clec-38, irld-12, col-116, fbxa-159, srm-5, C15B12.3, srd-74, C18E9.9,
ubc-18, cogc-3, srv-11, frpr-10, srbc-36, F16H6.5, paf-1, fbxa-45, K09C4.6, C06A5.10, Y55F3BR.7, C24H12.4, F23D12.3, C18H7.10, F36A2.11, F46E10.18, srv-22, flp-20, icmt-1, T08G3.7, F13B12.4, Y69H2.7, fcho-1, str-86, C35B1.2,
fbxc-9, chtb-3, mop-25.1, C18E3.1, D1086.6, best-23, W03D8.7, Y54F10AR.1, daz-1, T26E4.2, C09H5.7, nhr-278, sptf-2, C06A1.7, F21D12.3, ZC155.4, sra-8, ssq-4, R13D7.2, F37C12.10, C44B12.6, F10D2.12, F59E12.8, T06G6.5, Y54G2A.27,
C16A11.10, C47A4.5, K07A3.3, arrd-19, K07A12.1, fat-2, col-84, F02C9.1, sid-3, let-391, clec-75, B0207.9, ZK930.7, acy-4, ZK262.19, ZK177.9, F54F11.1, F49C5.7, str-200, srh-122, C46E10.1, C37H5.13, F19H6.6, Y38F2AR.10, Y45G5AM.3,
F10G7.9, C17F3.3, acd-1, Y26D4A.13, ZK643.2, F11C1.1, ztf-11, ceh-74, msp-50, irld-28, twk-2, F17C8.3, F26A1.4, F59B2.14, F09E10.5, rbx-2, F38A1.9, lpr-6, F48C1.8, unc-9, F21F3.7, clec-116, Y71G12B.22, W04G5.10, F52B11.5,
F26C11.3, F53F4.2, T03F7.6, lipl-2, aak-1, C40A11.4, mdh-2, acy-2, Y110A2AL.3, ant-1.4, Y67A10A.11, athp-3, cal-5, tbc-19, ptr-8, aakg-2, rei-2, fbxb-47, Y56A3A.31, dyf-2, ZK54.3, srt-22, srh-255, F35F11.2, F54H5.3,
F08D12.2, asp-8, nhr-81, prmt-6, mgrn-1, ttr-56, sra-30, irg-4, tsp-21, B0432.10, plg-1, lin-52, clec-185, str-2, F40E3.7, F45E4.18, F11A10.6, F41G3.19, flp-33, C39D10.7, R05H11.2, C31B8.2, vps-72, F27C1.4, sssh-1,
ZK1025.8, F53F8.6, ZK637.4, vha-10, igdb-2, R02D5.10, eakr-1, R148.4, srj-18, ciao-2B, wdr-83, srt-62, Y57G11C.1142, chil-23, K05F1.6, pqn-76, dsb-1, clec-94, C44B9.3, sox-3, kynu-1, dyf-7, let-49, F49H12.7, age-1,
C24F3.2, nsph-1.2, gpd-1, ttr-26, str-74, rab-37, fbxa-98, Y22D7AR.2, nxf-1, F47B10.8, hadb-1, F46A8.4, T05A10.6, linc-121, fcp-1, gst-27, C50F7.9, F23D12.4, Y69H2.9, csn-4, dkf-2, ttr-10, K09D9.12, R05G9R.1, 21ur-14777,
str-12, srd-19, C44H4.8, Y111B2A.12, phkb-1, str-115, srg-41, cng-1, lact-9, F59D6.1, F52E1.2, lnp-1, srlf-4, Y19D10A.11, C01F1.6, F01G10.5, flp-9, ref-2, H41C03.3, atg-4.2, math-34, srg-20, sri-2, nlp-41, T09B9.4,
mfsd-8.4, hpo-30, C04E6.4, dylt-3, sygl-1, E03H12.4, srw-138, srd-7, Y47H9C.12, C35C5.9, F25E5.2, F46G11.6, str-193, math-43, ifb-1, T05E12.6, mdt-1.2, fbxb-79, srw-33, K02F6.4, K08H2.5, faah-1, col-69, Y38H6A.5, ceh-17,
unc-75, F54D5.9, Y51H7C.1, W06H8.4, ift-139, nrfl-1, W07B8.4, fbxa-24, lgc-56, sel-13, sru-33, C30G4.2, cest-10, rps-5, Y70G10A.3, Y71F9B.9, eva-1, T04A11.4, F15H10.8, H03E18.2, tbx-35, F54H5.2, F35E8.6, tim-1, F13B12.6,
pqn-16, vps-53, avr-15, tsg-101, F11A5.5, col-168, T24C4.5, C06C3.9, Y52B11B.1, pqn-91, arl-8, srx-82, sre-14, K08D12.8, rpn-2, ZC239.21, F42C5.3, ncx-4, W09D6.4, D1081.6, rabs-5, ndab-1, T09F5.1, W04A4.3, npp-9,
C25H3.16, dyf-17, F41B4.1, str-23, asg-1, C06E4.4, lat-2, T20D4.3, wdr-4, F48C1.5, F55G11.8, C03B1.14, T10C6.7, clpr-2, nhr-207, Y57G11C.18, M7.12, appg-2, ceh-49, Y47H10A.5, cid-1, dnj-11, ZK105.1, cdc-6, nac-1,
B0393.9, F45D11.15, C49A9.9, K09F5.4, ZC449.5, plpp-1.2, F47B8.3, aqp-10, glr-7, pha-4, T19D2.3, T10H4.13, ZC455.1, clec-210, hrpk-2, C24D10.9, tbx-43, Y110A2AR.1, ndua-7, T28A11.16, ufl-1, col-163, nspg-1, F36H9.4, sre-56,
nemt-1, F32D8.2, sto-6, vab-10, nol-16, F19C6.4, fbxa-208, gln-5, T05A12.4, F09C11.1, sipa-1, K09B11.4, F23B12.7, B0228.7, dsl-1, tbc-13, clec-35, rpl-26, nhr-186, mod-5, nasp-1, lgc-32, fhod-1, capg-1, nas-6,
cep-1, ssr-2, cpf-2, clc-24, T12A7.9, twk-35, Y59A8B.24, rabn-5, slc-30A9, Y82E9BR.18, C04F1.1, fbxa-9, rcd-1, F16G10.11, F55E10.1, C55B7.10, tyra-3, fbxb-39, C41G11.1, gpa-2, nssp-12, C52B11.4, wac-1.1, D1081.4, ZK616.5,
rpi-1, cec-5, cgt-1, fbxb-64, gcy-28, C25G6.3, metl-6, dmsr-11, F45F2.10, odd-2, Y38H8A.1, ZK757.10, F07G6.3, sra-3, T02H6.6, set-14, srg-65, grd-2, C14A6.8, ced-9, Y37H2A.14, ceh-58, H12I13.1, clec-162, T25F10.4,
K12H4.3, ncs-3, kin-6, F19C6.5, rfgp-2, rabr-2, F46B6.10, sart-3, pqn-29, F16B3.3, slc-25A46, K03A11.6, F56D5.9, col-46, C26D10.4, zip-2, ccdc-55, ule-3, Y94H6A.5, C35E7.9, dmd-3, nhr-8, fbxa-19, mrps-15, str-40,
F23D12.7, Y37E3.19, dnj-27, R74.7, ZK402.5, C54F6.12, T08G5.2, nhr-27, dos-3, Y105E8A.2, T21D12.12, Y113G7A.12, ZK897.10, mltn-12, F40A3.2, cars-1, F14F8.8, Y65B4BR.1, lrp-1, C25A11.1, psd-1, vglu-2, cox-15, fbxa-80, H23L24.1,
C15H11.11, F46B6.5, C03H5.4, hmg-5, ssp-35, arx-6, rab-3, pgm-1, fbxb-20, F52E1.3, E01B7.2, mtch-1, tag-329, fbxa-35, F11C7.6, F36H12.3, K04C1.3, R12E2.11, C36C9.5, mdt-26, C53B7.3, klp-17, C39F7.5, 21ur-14945, lgc-50,
T24D1.3, K10D3.6, W02H5.8, Y57G11C.20, ZK218.11, fbxa-5, T04F8.7, raga-1, flh-1, srab-3, srbc-70, znf-207, F08D12.4, K06A5.2, hcp-1, C52B9.10, nssp-50, csnk-1, far-4, F47D2.11, K08B4.5, K07E8.7, wah-1, mecr-1, T06E6.10,
R144.3, K08C7.7, duox-2, C15F1.1, tsen-54, evl-18, R07E4.1, nas-32, srh-46, nspa-3, lit-1, chmp-7, F01F1.15, C29A12.1, B0205.5, twk-34, W06E11.1, clp-2, him-5, srf-2, stt-3, F56D5.6, F18E3.11, bcmo-1, Y47H10A.4,
srg-7, fbxc-49, F35C8.9, Y54E2A.8, nhr-89, Y37B11A.3, clec-106, mrps-18.C, max-2, C08A9.10, irld-19, ugt-28, F55B11.3, H12I19.115, C01G10.7, nhr-132, T24B8.3, F36A4.1, cyk-7, ZK721.3, sqv-5, dph-1, idpp-11, gskl-2, Y73B6BL.37,
Y43D4A.4, trpp-1, ZK328.6, T27E7.1, fbxc-4, T06G6.4, F20C5.6, grl-12, idpp-2, Y51B9A.6, F11E6.4, disl-2, clec-240, F40G9.9, T13C2.7, sre-40, nep-21, K09B11.5, mup-4, nccd-1, gmpr-1, C13C4.8, F54H12.8, C53C11.1, C50B8.5,
prg-1, T07E3.4, rad-51, abu-2, rad-54.L2, C14A6.3, lys-8, F33D11.2, nhr-256, inx-14, B0261.9, spe-58, Y116A8A.6, ZK177.2, T08H10.3, col-7, ZK470.4, gly-5, Y39A3CL.3, clec-202, srj-53, C07H4.1, F13D12.5, gid-1, cyp-25A3,
ZK1128.7, F16G10.9, hrpu-2, C14C6.12, srz-101, srsx-10, msh-2, lpd-5, srab-20, str-223, cpna-3, fdgt-1, T23F2.4, luc-7L, srh-269, C43E11.9, ugt-54, ceh-60, B0244.6, atp-5, F26F12.4, moc-1, cest-34, T05E12.3, F21D9.1,
aex-3, F48F7.5, odc-1, gcy-1, F58D2.5, nhr-249, ugt-42, lpl-1, gmap-2, ceh-38, cept-1, srbc-2, T02B11.9, C35D10.3, C54F6.5, ani-1, F31B9.2, F13H8.3, T20D4.9, clec-3, col-89, ceh-30, nspg-4, F52D2.12, Y59H11AR.4,
klf-2, F57A8.1, srsy-2, srj-4, lgc-39, Y37H2A.12, nphp-4, K02E11.4, fbxa-43, smf-2, R07B7.9, T12G3.6, Y62H9A.11, R10E8.8, col-143, F26D2.15, coa-6, srg-66, cwp-2, F20A1.6, his-64, C23H5.8, toe-2, F41G3.2, F55C9.3,
C48B4.6, dhs-24, arrd-21, sst-20, rcat-1, C30F2.2, ins-13, irld-30, snap-1, nspd-2, meg-3, uaf-2, wrn-1, mcd-1, pqn-15, F28B1.2, C14A4.8, acs-23, C08G5.1, srd-27, clec-253, cwf-19L1, R160.6, C05D9.3, rskn-1,
droe-4, Y49E10.18, dlc-1, ttr-8, ins-7, calu-2, F28D9.4, srbc-43, F11F1.8, C15H11.1, F52H3.6, sre-36, twk-4, CD4.11, srd-26, M04C9.4, Y51A2A.5, M6.11, R13A5.15, C15C7.6, F37H8.2, nspb-11, Y102A11A.9, lgc-34, fmo-3,
R04D3.4, sre-2, srsx-26, F41F3.3, taap-1, C39D10.11, dlhd-1, prmn-1, Y53H1B.2, rpl-38, fbxa-152, Y43F8C.5, perm-3, ugt-45, cpd-2, H06A10.1, ins-24, ppm-1.H, srbc-79, cut-3, klp-18, fbxa-89, C04E6.5, malt-1, fbxa-106,
gas-1, lin-46, K09C4.5, Y56A3A.7, aps-1, ZC196.9, F54D12.1, VB0395L.1, F09C8.2, W02D7.9, K07E12.2, Y55F3BR.10, kel-8, bath-13, Y47D7A.11, nlp-58, grl-13, Y45F10D.15, ugt-38, tmed-4, exc-14, W04C9.4, C54F6.6, F22H10.4, F59A3.13,
Y102E9.6, ptr-23, H34I24.2, Y51A2D.1, nck-1, chts-1, fbxa-62, ttr-57, Y48A5A.3, acs-5, Y71G12B.30, F14H12.2, T28H10.2, rnr-1, M02G9.4, srx-78, kcmf-1, ref-1, F36D1.10, ifb-2, bug-1, ccdc-12, fbxa-140, F46C5.1, gap-3,
srlf-37, snu-13, Y105E8A.20, R08F11.7, slc-9B.1, cgef-1, ufm-1, R07B1.7, C45H4.14, irld-8, ZK858.6, T16G1.5, T23B12.6, C09E7.4, F27C8.3, C04G6.4, sdz-7, clec-179, alh-12, mek-1, C24A11.5, C30A5.10, R04B5.11, ugt-11, C49G7.6,
F40E3.5, scrm-6, let-92, W05H5.2, sorf-2, ppat-1, Y19D2B.1, Y55D5A.2, C34B2.4, bli-3, afmd-1, acl-13, C30G12.1, nas-4, D1054.10, vps-51, fbxa-27, try-1, mrpl-28, F09A5.2, M02F4.2, R05D11.9, mihp-2, fmil-1, clp-4,
hpl-2, F54D5.4, R11A5.3, T25G12.13, ZK892.4, T02H6.5, srw-91, eif-2Balpha, spsb-2, gadr-5, C31H5.7, deb-1, zhp-2, srj-23, eri-12, F18A11.5, C09G5.13, paqr-3, lin-15B, F46G11.4, srh-69, C50F4.6, T07A9.15, ints-1, trhr-1,
bro-1, gcy-3, lact-6, vha-20, pqn-72, C37C3.12, sto-1, pals-32, pgph-2, F41E6.7, F54E7.9, K11D12.7, F09C6.15, C04F5.2, C25F9.13, R06A10.3, scp-1, pyp-1, ugt-2, irld-3, wrt-4, str-140, sdz-31, thum-1, rab-6.1,
F35F10.14, C34F6.1, C32B5.7, atfs-1, pus-1, pck-3, K08C9.2, F13A2.3, F31D4.8, C25E10.12, C50C3.5, ddp-1, srx-4, C47E8.1, F18G5.6, R09E10.1, gur-5, str-38, C35E7.5, K01A2.9, F36H9.5, lsy-22, cox-14, K11G12.6, T08D2.4,
K08D8.10, tag-68, nhr-104, F08F8.6, Y92H12BR.2, gln-6, aex-2, dhs-2, 21ur-14258, abhd-11.2, F14F8.9, F12A10.8, srr-1, T22B2.5, srw-10, str-90, tsct-1, nhr-101, nipi-3, str-101, gpa-13, F59B1.10, srg-33, F28F5.4, uda-1,
dhfr-1, Y43F8C.23, mdt-28, C07E3.8, T02G6.11, C13A10.1, fbxb-116, C18D1.2, trx-3, ins-27, ssq-2, str-108, K07C5.3, clec-204, F14H3.6, phat-3, eif-2Bgamma, rege-1, T23G7.3, hil-7, C12D12.4, Y49F6B.8, spi-3, EGAP5.1, cht-3,
npr-30, skr-7, Y67D8C.6, F15G9.1, str-173, Y54G2A.45, coq-2, Y54E10A.13, lact-8, ZK973.9, cest-1.2, F56A6.5, clec-151, F23C8.8, C32D5.4, mps-4, lury-1, fipr-2, rilp-1, nhr-66, lrr-1, F53B6.13, T24A6.1, Y37A1A.4, nhr-187,
R08C7.12, Y50D4B.7, pgp-4, str-48, cutl-25, dml-1, mig-39, ZK616.2, M163.8, zip-7, prp-6, F20H11.1, T23G11.4, F46G10.1, AH9.6, D2007.1, gtnt-48, D1022.5, inx-12, hpo-18, C30F12.4, F41H10.12, srx-133, eif-3.C, pef-1,
gei-18, rhr-1, T06E6.1, casy-1, fkb-7, F59B1.2, pes-23, dif-1, Y71G10AR.1, stim-1, sdz-20, eif-2Bbeta, epg-4, sdz-26, Y53G8AM.2, micu-3, R05G6.9, Y40C7B.1, C07H6.9, mog-3, sdz-8, T28H11.7, F20D6.8, gpa-9, fbxc-31,
F31F6.1, srt-59, srd-33, Y116A8C.1, C26D10.3, asp-13, F28H7.8, ZC21.6, Y51A2D.21, nrx-1, C10G8.4, Y6G8.8, clec-55, mvb-12, C14A6.6, Y23H5B.5, H25P19.1, srh-219, cbp-3, aex-5, upb-1, Y66D12A.24, C09F9.1, sri-74, Y73B6BL.27,
F58A4.6, F56C3.10, Y73B6BL.28, mes-1, sti-1, F52F10.2, math-33, C02F12.8, brf-1, ilys-5, clpf-1, mboa-7, bgnt-1.5, C01G12.7, ccch-5, Y54G2A.11, Y50E8A.1, sop-3, pfn-2, T13C5.7, pas-7, dnj-24, thn-1, srb-2, K09E2.3,
ZK1127.3, Y34B4A.4, ZK1025.2, srh-210, sra-9, rde-8, slc-25A18.1, ins-12, srm-4, str-135, K09E3.7, C45B11.5, srh-139, C49C3.10, cmtr-1, E_BE45912.2, T07D3.3, M03E7.3, imp-1, clec-108, ttm-2, fbxb-66, cht-4, K11H3.8, B0302.4
